Coronary heart disease
Homo sapiens, Enrichr library DisGeNET

Set type: genes associated with a disease
Resource: https://www.disgenet.org

Genes (912):
PTGS2, LEFTY2, CPB2, IL1B, ADAMTS13, SPP1, F2R, RN7SL263P, UBE2Q2P1, COL11A2, CXCR4, INSIG2, GJA4, ZGLP1, ESR2, MPZL2, IRF2BP2, TRAF5, COL4A2, GALNT3, IGFBP3, ITGA2B, SLC7A13, CLOCK, NEUROD1,
FABP2, C5AR2, COL6A1, FUT3, B3GAT1, NOS3, MT-CO1, HPSE2, TIMP1, BTD, FCGR2A, VDR, HIF1A, SEMA3D, PPBP, CORT, PROC, MTTP, PDGFA, GSTM2, AGAP1, ZIC3, ADAM11, MRTFA, GC,
PON1, KCTD10, ADAMTS9-AS2, PALD1, SMAD3, LPL, SLC17A3, IL17A, ADAMTS1, MT-CO2, CITED2, ADTRP, APOD, CDKAL1, MMP12, MTHFR, CYP2C19, ZC3HC1, GAD1, CHI3L1, ZNF165, ZNF627, WNT16, ABRAXAS2, CSF2,
ACTC1, KIAA0319, HLA-V, POU5F1, ADIPOR1, F2RL3, PECAM1, ITPR3, CXCL8, JPH3, FADS1, MMP1, ATP2B1, ICAM1, KIF28P, TMEM170A, PPIA, YWHAZ, APOA1, NUTF2, MIF, F8, IL18BP, CRELD1, ITPK1,
PRDM10, HNF4A, FOLH1, ALOX5AP, ZSCAN31, APOC2, JAZF1, SUGP1, FGB, CNDP1, IFNG, ABCG8, SFRP4, PTX3, ABCG5, IGFBP1, ZCCHC8, VWF, DEFA3, IL1A, KIF2C, PITX2, PRKY, ATXN2, ADRA2B,
YAP1, NR1H4, BCL2A1, THBS1, PLAT, TP53COR1, MIRLET7I, CD93, LINC01339, WRN, PCDH8, CUX2, NLRP3, CFC1, SMUG1, RNF213, ADH1B, THBS4, NTRK3, TBX20, BHMT2, IL6, ACHE, AGTR2, TNFSF13,
ATP4B, CCL22, NNMT, MIR365A, ACE2, ABCC6, NTRK2, HSPA8, CYBB, KIF9, APOA2, TMED1, ADRB3, SLC19A1, LOX, ASCC1, FSD1, SERPINE1, CXCL12, IL5, RNLS, MECOM, CX3CR1, ST14, APC,
LTBP1, FCAR, ARSA, NOTCH2, ETS2, TBX18, NES, ABCG1, ZFHX3, CD28, FTO, DSCAM, EPHX2, FLT1, ARHGEF7, ASGR1, IL1RAP, PTPRT, BAZ1B, BCOR, THBD, ACE, MMP13, DDAH1, LDLR,
LINC00240, DAB2IP, HEATR6, MGP, ZPR1, GAPDH, PGF, USP9Y, NHS, MMP7, ADH1C, UCP2, SCAP, MAPK8, CASR, MOK, ISYNA1, APOC4, KLF5, BRAP, RFC1, TGFB1, GCH1, SLC17A4, CHIT1,
SLCO6A1, S100A12, MIR34A, CD44, LEFTY1, TRPC3, GPER1, SMAD7, GALNT2, GLP1R, DAND5, SENP1, PLA2G2D, GATA6, SKIC2, SCARB1, CMSS1, SKAP1-AS2, LHFPL3, NR3C1, TP53BP1, RAPSN, DNAH11, CYP1A2, CRP,
OSR1, TBX3, ZBTB7C, LIPG, GET1, MYB, ANXA1, PLCD3, EPRS1, NLN, SRRM4, CD40LG, CPS1, HSD11B1, MIR150, MIR224, AVSD1, HLA-DQB1, NLRC5, SLCO1B1, NFE2L2, CYP4A11, ST2, PON2, FXN,
THRA, KCNJ8, MIR223, CES1, PIK3CG, PCYT1A, RXRA, LIPC, PCSK1, TOMM5, CD34, KNG1, SLC22A3, CERT1, EXTL3, GSTK1, ECE1, RAC1, MYL2, HAND1, SMG6, CCR5, AHSG, BCAP29, GNGT2,
CYP7A1, C20orf181, OLR1, CELSR2, NKX2-5, ROBO3, ASTN2, ADRA2A, FAS, FCGR3A, GRIK4, MCFD2, TBX1, DLC1, SLC30A8, GPSM3, FN1, CP, NXT1, PCLAF, SOD2, CNNM2, MADD, HLA-DRB1, MIR126,
JCAD, SELP, EGR1, KL, RENBP, SERPINA12, CCL5, ABO, NR3C2, IRX4, TCN2, TNFSF4, SVEP1, FCGR3B, NR1I2, MACO1, CACNB2, KMT2D, RNF130, DNAJC5B, SEMA6A, SLC33A1, EHMT1, CDKN2B-AS1, PTPRC,
SORT1, FSD1L, TBL1Y, IRS1, MRPL28, ZNF831, HCG18, MIR20A, UGT1A1, NR1H3, HFE, SH3BGR, CBS, ADAM33, ACVR1, SRSF2, SIK3, APOB, KIF6, GUK1, GRHL1, FLAD1, THADA, HAL, INSIG1,
CHDH, ACAD10, TNF, ARMS2, SRPX, AGT, RPA1, SLC26A4, PLA2G5, NOS2, CDK1, CD86, DEFA1, PLA2G7, GLCCI1, NTN1, GSTT1, SLC6A4, SLC2A9, AMPD1, HLA-DRB5, RIPK4, FSHMD1A, MIR17HG, CR1L,
GREM1, APOA4, POLD1, CFDP1, MYLIP, POC1A, NAMPT, CASP1, HMGCR, DDAH2, LMNA, MYH6, SMARCA2, MIA, MUSK, EPHX1, HCG9, LRP6, CYP1A1, ZBTB21, IRS2, BHMT, OPRM1, LEP, HAP1,
IL2, HCG17, TNFRSF11B, NPFFR2, ELMO1, LITAF, UTS2, SCAND3, CYP2C8, HNRNPUL1, GATA4, ARL15, SRSF1, BCHE, SIRT1, VAMP8, FOXO1, INS, CYP2C9, MIR31, SEMA5B, GATA2, ELANE, BTN2A2, CYP17A1,
IGF1, MTHFD1L, SREBF1, FILIP1L, CYSLTR1, PSMD9, CCHCR1, NANOS3, EGFR, ANGPTL2, LTC4S, CCR2, GCA, REN, INSR, SOX9, IL33R, CREG1, SLC25A20, CLU, CDKN2A, ARSD, NODAL, PARL, FBN2,
POLK, GCLC, LCAT, FLNA, OR10A4, FOXP1, MIR155, GPX1, TES, ABCA1, NFKB1, STN1, PPARD, CAV1, WDR12, FGF23, LEPR, PTGS1, BCAR1, FCGR2B, COL4A1, ITGB3, DTNA, LOC102724560, ALOX5,
DOCK9, GPR162, SLC12A9, CRH, IL4, HNF1A, RBL2, MPO, MIR214, ESYT3, TGFBR2, MIR146A, NCAM1, NPC1L1, IL1RN, TTC39B, MT-TA, MESP1, HAS2, MMP8, HSPA4, ABCB1, QKI, HSPA14, HDAC9,
ALOX15, MIR145, IL23R, CA2, CCL19, PON3, TLR4, NPPC, FADS2, DNM2, MIR499A, ESR1, GJA5, MKKS, MIR19B1, TOMM40, PLGLB1, USF1, AGER, LRP8, ACKR2, P2RY1, HSPG2, MARK2, NQO1,
CFH, GDF1, CDH13, CIMT, PTH, RBP4, HSPD1, ACAT2, TRIO, SETD2, PLGLB2, GCKR, GPT, HCAR2, GABRB1, KDR, GP1BA, SERPINF1, UBE2Z, PNN, TBC1D9, ZMPSTE24, CYP2J2, MMRN1, HTC2,
MIA3, FRMD5, PLA2G10, SPINK1, PEAR1, SELPLG, STK32B, ARID5B, MIR197, CDKN2B, MIR4513, MIR206, EHD3, ALB, TAS2R38, NOS1, TMEM231, ALDH2, PF4V1, SREBF2, PSRC1, CXCL5, NEXN, PRH1, AS3MT,
NPY, MTR, F3, LGALS2, POLR3B, RAD50, CSF3, FOXP3, EBP, DNAH8, TTC41P, GSTM1, LIPA, IL10, APLNR, KCNA3, MMP3, APOC3, PLCG1, POLR1HASP, HPGDS, P2RY12, SELENBP1, C3, GHS,
CABCOCO1, CHRDL1, IL7, TFAP2B, HSPA1A, PPARA, RYR2, AVP, IRF6, MMP9, IL6R, CYP11B2, ADRB2, ANGPTL4, SLC52A2, LCN2, SLC2A3, TCF21, PLA2G6, MT1B, TNFAIP3, TRIB1, MIR23A, IRF8, POU2F3,
SUB1, LPAL2, SUMO4, EDN1, ANGPTL3, TRIB3, NAA25, VKORC1, HHIPL1, ATXN2L, TRAFD1, AKR1A1, PPARG, PROS1, GCLM, DIAPH3, DLEU7, COX8A, ANKS1A, TBX5, APOA5, MBL2, TP53, PLEKHA7, PGR-AS1,
SELE, PPP1R12B, MAPK3, SELL, PROCR, SOD3, CEP162, NOX5, MEFV, ATM, MIR486-1, TFPI, ADD1, IL18, KALRN, AGTR1, LMAN1, ANGPT2, TNC, ADORA3, TAB2, SELENOS, TERC, PDCD4, HMGA1,
CCL21, KIF12, BMP4, EIF3M, CPE, ST6GALNAC5, SOAT2, CAPN10, MAF, FBN1, CCDC92, CASQ2, LPA, CD40, SLC30A3, PLB1, ZFPM2, NFKBIA, SERPINB2, COMT, KIDINS220, FCGR2C, ENPP1, PLPP3, MMP14,
KLHL29, CCL2, MIR2909, CARMIL1, MLXIPL, GP6, HECTD4, SCN5A, IL15RA, EDNRA, FEN1, ANXA2, APOC1, NDUFS2, KAT2B, FNDC1, PRH2, PLAU, CAD, PRKAA1, PROM1, TNFRSF11A, PCSK6, MIR21, NOS1AP,
IGF2, PLA2G2A, F12, CYP2B6, PLG, BGLAP, TAS2R50, KCNQ1, BMAL1, PRKCE, CES1P1, AQP5, ISL1, MEF2C, CSK, F7, GCK, ULK4, ABCC9, OPN4, ADRB1, IL33, ATP5PF, STK11, SERPINC1,
APOE, GLT1D1, ADIPOQ, TNNT1, AR, TAC1, SP6, SLC2A6, MMP2, ASD1, ANP32B, FGF21, IL15, LDB2, ITGA2, SH2B3, SCN2A, LTA, IGF2BP2, F13A1, CNR1, HCG24, AKT1, ETS1, CHRNA3,
CYP3A5, CETP, GCG, SOD1, S100A9, NOTCH1, GALNT7, GMCL1, CD14, PWAR1, PCNA, QRSL1, APOM, MRAS, MTRR, ABL1, SENP2, PTPN1, GHRL, SMARCA4, HDL3, CAP1, SCD, FOXO3, BMPR2,
CST3, CXCR6, CUBN, CYP2D6, GABPA, CACNA1C, HPSE, PLA2G1B, EARS2, SERPINA9, GOT2, TARID, MIR17, MAML3, PLTP, ACTA2, CCR7, PHACTR1, RPN1, BDNF, CD59, TCF7L2, WDTC1, FABP4, HMOX1,
GMCL2, MIR208A, SMAD1, KCNJ11, KLK1, SLC22A1, FAM114A1, GNB3, MIR361, FOS, ACP1, COL3A1, IL16, HOMEZ, CX3CL1, ADAMTS7, BUD13, EEF1A2, NR2F2, RETN, HP, CYBA, KLF14, GLUL, GRK4,
CCL18, DPEP3, GPD1L, KLF2, ADH1A, CMTM5, MYBPC3, ROS1, VEGFA, F5, RYR3, CYP3A4, DPEP2, SORCS3, FHIT, NDST4, TNFRSF1B, ITGAM, PCSK9, ADIPOR2, CXCL16, HEY2, RPH3A, F2, MEF2A,
HLP, BTN3A3, DECR1, BCL2, ST8SIA4, XRCC1, NREP, SUMO1, OR13G1, PALLD, CD36, SHBG
